Compound: NSC 146109 hydrochloride
Species: Homo sapiens
Database: Probes & Drugs

Targets (11):
- HIF1A (hypoxia inducible factor 1 subunit alpha): biochemical pActivity 6.6
- TP53 (tumor protein p53): biochemical pActivity 4.8
- ALDH1A1 (aldehyde dehydrogenase 1 family member A1): biochemical pActivity 4.85
- FFP: biochemical pActivity 4.35
- MAPT (microtubule associated protein tau): biochemical pActivity 4.82
- CYP3A4 (cytochrome P450 family 3 subfamily A member 4): biochemical pActivity 5.4
- CYP2D6 (cytochrome P450 family 2 subfamily D member 6 (gene/pseudogene)): biochemical pActivity 5.4
- CYP1A2 (cytochrome P450 family 1 subfamily A member 2): biochemical pActivity 7.2
- RORC (RAR related orphan receptor C): biochemical pActivity 4.78
- HPGD (15-hydroxyprostaglandin dehydrogenase): biochemical pActivity 4.45
- HSD17B10 (hydroxysteroid 17-beta dehydrogenase 10): biochemical pActivity 5.7
